Set: Langat virus nonstructural protein NS3
Species: Homo sapiens
Database: Enrichr library Virus-Host PPI P-HIPSTer 2020
Set type: human proteins that interact, or are predicted to interact, with a virus or viral protein
Resource: http://phipster.org/

Genes (53):
- AMBP (alpha-1-microglobulin/bikunin precursor)
- APLP2 (amyloid beta precursor like protein 2)
- APP (amyloid beta precursor protein)
- ARHGEF4 (Rho guanine nucleotide exchange factor 4)
- ARRB2 (arrestin beta 2)
- ATM (ATM serine/threonine kinase)
- BAG3 (BAG cochaperone 3)
- BRCA1 (BRCA1 DNA repair associated)
- CD8A (CD8 subunit alpha)
- COL28A1 (collagen type XXVIII alpha 1 chain)
- COL6A3 (collagen type VI alpha 3 chain)
- COL7A1 (collagen type VII alpha 1 chain)
- CSNK2A1 (casein kinase 2 alpha 1)
- CUL1 (cullin 1)
- DDX3X (DEAD-box helicase 3 X-linked)
- EGFR (epidermal growth factor receptor)
- ELAVL1 (ELAV like RNA binding protein 1)
- EP300 (EP300 lysine acetyltransferase)
- EPPIN (epididymal peptidase inhibitor)
- ESR1 (estrogen receptor 1)
- FN1 (fibronectin 1)
- GRB2 (growth factor receptor bound protein 2)
- GSK3B (glycogen synthase kinase 3 beta)
- ITGA4 (integrin subunit alpha 4)
- MAGOH (mago homolog, exon junction complex subunit)
- PAICS (phosphoribosylaminoimidazole carboxylase and phosphoribosylaminoimidazolesuccinocarboxamide synthase)
- PAPLN (papilin, proteoglycan like sulfated glycoprotein)
- RAD23B (RAD23 nucleotide excision repair protein B)
- RPS2 (ribosomal protein S2)
- SFN (stratifin)
- SPINT1 (serine peptidase inhibitor, Kunitz type 1)
- SPINT2 (serine peptidase inhibitor, Kunitz type 2)
- SPINT3 (serine peptidase inhibitor, Kunitz type 3)
- SQSTM1 (sequestosome 1)
- SRC (SRC proto-oncogene, non-receptor tyrosine kinase)
- STAT1 (signal transducer and activator of transcription 1)
- STAT3 (signal transducer and activator of transcription 3)
- TAP2 (transporter 2, ATP binding cassette subfamily B member)
- TFPI (tissue factor pathway inhibitor)
- TFPI2 (tissue factor pathway inhibitor 2)
- UBC (ubiquitin C)
- UBD (ubiquitin like modifier D)
- VCAM1 (vascular cell adhesion molecule 1)
- VCP (valosin containing protein)
- WFDC8 (WAP four-disulfide core domain 8)
- WFIKKN1 (WAP, follistatin/kazal, immunoglobulin, kunitz and netrin domain containing 1)
- WFIKKN2 (WAP, follistatin/kazal, immunoglobulin, kunitz and netrin domain containing 2)
- YWHAB (tyrosine 3-monooxygenase/tryptophan 5-monooxygenase activation protein beta)
- YWHAE (tyrosine 3-monooxygenase/tryptophan 5-monooxygenase activation protein epsilon)
- YWHAG (tyrosine 3-monooxygenase/tryptophan 5-monooxygenase activation protein gamma)
- YWHAH (tyrosine 3-monooxygenase/tryptophan 5-monooxygenase activation protein eta)
- YWHAQ (tyrosine 3-monooxygenase/tryptophan 5-monooxygenase activation protein theta)
- YWHAZ (tyrosine 3-monooxygenase/tryptophan 5-monooxygenase activation protein zeta)
